positive regulation of hippo signaling (GO:0035332)
Homo sapiens, miEAA, GO Annotations indirect mature

microRNAs (290):
hsa-let-7a-5p, hsa-miR-101-3p, hsa-miR-106b-5p, hsa-miR-1207-5p, hsa-miR-122-5p, hsa-miR-122b-3p, hsa-miR-1238-3p, hsa-miR-124-3p, hsa-miR-1250-3p, hsa-miR-1252-3p, hsa-miR-1271-3p, hsa-miR-1273h-5p, hsa-miR-128-3p, hsa-miR-1285-3p, hsa-miR-1287-3p, hsa-miR-1298-3p, hsa-miR-130a-3p, hsa-miR-130b-3p, hsa-miR-130b-5p, hsa-miR-135a-5p, hsa-miR-136-3p, hsa-miR-140-3p, hsa-miR-141-5p, hsa-miR-143-5p, hsa-miR-145-5p,
hsa-miR-1468-3p, hsa-miR-148a-3p, hsa-miR-148b-3p, hsa-miR-149-3p, hsa-miR-150-5p, hsa-miR-1587, hsa-miR-17-5p, hsa-miR-181a-5p, hsa-miR-181b-5p, hsa-miR-181c-5p, hsa-miR-181d-5p, hsa-miR-182-5p, hsa-miR-1827, hsa-miR-185-3p, hsa-miR-185-5p, hsa-miR-1909-3p, hsa-miR-192-5p, hsa-miR-193b-5p, hsa-miR-197-3p, hsa-miR-19a-3p, hsa-miR-19b-3p, hsa-miR-203a-3p, hsa-miR-203b-3p, hsa-miR-204-3p, hsa-miR-205-5p,
hsa-miR-20a-5p, hsa-miR-20b-5p, hsa-miR-21-3p, hsa-miR-212-3p, hsa-miR-215-5p, hsa-miR-221-3p, hsa-miR-224-5p, hsa-miR-2276-5p, hsa-miR-23b-3p, hsa-miR-24-3p, hsa-miR-25-3p, hsa-miR-25-5p, hsa-miR-27a-3p, hsa-miR-28-3p, hsa-miR-301a-3p, hsa-miR-301b-3p, hsa-miR-3065-3p, hsa-miR-30a-3p, hsa-miR-30a-5p, hsa-miR-30b-3p, hsa-miR-30c-1-3p, hsa-miR-30c-2-3p, hsa-miR-30d-3p, hsa-miR-30e-3p, hsa-miR-31-5p,
hsa-miR-3123, hsa-miR-3124-3p, hsa-miR-3135b, hsa-miR-3151-3p, hsa-miR-3170, hsa-miR-3183, hsa-miR-3187-3p, hsa-miR-3187-5p, hsa-miR-3189-3p, hsa-miR-3190-3p, hsa-miR-3192-3p, hsa-miR-3192-5p, hsa-miR-3199, hsa-miR-32-5p, hsa-miR-3202, hsa-miR-320e, hsa-miR-335-5p, hsa-miR-339-5p, hsa-miR-33a-5p, hsa-miR-33b-5p, hsa-miR-34a-5p, hsa-miR-3613-3p, hsa-miR-3620-3p, hsa-miR-3620-5p, hsa-miR-363-3p,
hsa-miR-3652, hsa-miR-365a-5p, hsa-miR-365b-5p, hsa-miR-3662, hsa-miR-3663-5p, hsa-miR-3664-3p, hsa-miR-3666, hsa-miR-367-3p, hsa-miR-3675-3p, hsa-miR-3689a-3p, hsa-miR-3689b-3p, hsa-miR-3689c, hsa-miR-3689d, hsa-miR-3691-3p, hsa-miR-3714, hsa-miR-376a-5p, hsa-miR-377-5p, hsa-miR-378g, hsa-miR-380-5p, hsa-miR-3929, hsa-miR-3943, hsa-miR-4270, hsa-miR-4282, hsa-miR-4284, hsa-miR-4295,
hsa-miR-4305, hsa-miR-4306, hsa-miR-4314, hsa-miR-432-5p, hsa-miR-4421, hsa-miR-4430, hsa-miR-4433a-3p, hsa-miR-4433b-3p, hsa-miR-4435, hsa-miR-4441, hsa-miR-4453, hsa-miR-4478, hsa-miR-4492, hsa-miR-4498, hsa-miR-4505, hsa-miR-4528, hsa-miR-4533, hsa-miR-4538, hsa-miR-454-3p, hsa-miR-455-5p, hsa-miR-4635, hsa-miR-4644, hsa-miR-4646-5p, hsa-miR-4649-3p, hsa-miR-4656,
hsa-miR-4668-5p, hsa-miR-4675, hsa-miR-4681, hsa-miR-4684-5p, hsa-miR-4691-5p, hsa-miR-4695-5p, hsa-miR-4698, hsa-miR-4699-3p, hsa-miR-4701-5p, hsa-miR-4716-5p, hsa-miR-4722-5p, hsa-miR-4723-3p, hsa-miR-4728-5p, hsa-miR-4741, hsa-miR-4747-5p, hsa-miR-4753-3p, hsa-miR-4755-3p, hsa-miR-4760-5p, hsa-miR-4763-3p, hsa-miR-4768-3p, hsa-miR-4781-3p, hsa-miR-484, hsa-miR-485-5p, hsa-miR-5001-5p, hsa-miR-504-3p,
hsa-miR-505-3p, hsa-miR-510-5p, hsa-miR-512-5p, hsa-miR-516a-3p, hsa-miR-516b-3p, hsa-miR-5189-5p, hsa-miR-5193, hsa-miR-5196-5p, hsa-miR-5197-3p, hsa-miR-519a-3p, hsa-miR-519b-3p, hsa-miR-519c-3p, hsa-miR-519d-3p, hsa-miR-539-5p, hsa-miR-548aj-5p, hsa-miR-548aw, hsa-miR-548c-3p, hsa-miR-548f-5p, hsa-miR-548g-5p, hsa-miR-548s, hsa-miR-548x-5p, hsa-miR-550a-3-5p, hsa-miR-550a-5p, hsa-miR-550b-2-5p, hsa-miR-563,
hsa-miR-5693, hsa-miR-5698, hsa-miR-5699-3p, hsa-miR-5787, hsa-miR-588, hsa-miR-593-3p, hsa-miR-605-3p, hsa-miR-606, hsa-miR-6085, hsa-miR-612, hsa-miR-6131, hsa-miR-6132, hsa-miR-619-5p, hsa-miR-642a-5p, hsa-miR-647, hsa-miR-6499-3p, hsa-miR-6506-5p, hsa-miR-653-3p, hsa-miR-658, hsa-miR-660-3p, hsa-miR-665, hsa-miR-670-3p, hsa-miR-6722-3p, hsa-miR-6722-5p, hsa-miR-6732-5p,
hsa-miR-6736-3p, hsa-miR-6749-3p, hsa-miR-6754-5p, hsa-miR-6768-3p, hsa-miR-6769b-3p, hsa-miR-6778-3p, hsa-miR-6779-5p, hsa-miR-6780a-3p, hsa-miR-6780a-5p, hsa-miR-6782-5p, hsa-miR-6785-5p, hsa-miR-6788-5p, hsa-miR-6792-3p, hsa-miR-6798-5p, hsa-miR-6799-5p, hsa-miR-6808-5p, hsa-miR-6812-3p, hsa-miR-6813-3p, hsa-miR-6813-5p, hsa-miR-6814-5p, hsa-miR-6818-3p, hsa-miR-6819-3p, hsa-miR-6829-5p, hsa-miR-6833-5p, hsa-miR-6836-5p,
hsa-miR-6840-3p, hsa-miR-6842-3p, hsa-miR-6851-5p, hsa-miR-6855-5p, hsa-miR-6860, hsa-miR-6865-3p, hsa-miR-6877-3p, hsa-miR-6881-3p, hsa-miR-6883-5p, hsa-miR-6884-5p, hsa-miR-6890-5p, hsa-miR-6892-3p, hsa-miR-6893-5p, hsa-miR-6894-5p, hsa-miR-6895-3p, hsa-miR-7106-5p, hsa-miR-7111-3p, hsa-miR-7114-5p, hsa-miR-7154-3p, hsa-miR-7158-3p, hsa-miR-7160-5p, hsa-miR-7162-5p, hsa-miR-762, hsa-miR-765, hsa-miR-766-5p,
hsa-miR-7844-5p, hsa-miR-7847-3p, hsa-miR-7854-3p, hsa-miR-7974, hsa-miR-7977, hsa-miR-8052, hsa-miR-8061, hsa-miR-8089, hsa-miR-877-3p, hsa-miR-887-5p, hsa-miR-92a-3p, hsa-miR-92b-3p, hsa-miR-93-5p, hsa-miR-940, hsa-miR-98-5p
